GO term: cytidine deaminase activity
Species: Escherichia coli K-12
Database: Gene Ontology annotations
Description: Catalysis of the reaction: cytidine + H+ + H2O = uridine + NH4 and deoxycytidine + H+ + H2O = deoxyuridine + NH4+.
Identifier: GO:0004126
Synonyms: (deoxy)cytidine deaminase activity
Parent terms: is a hydrolase activity, acting on carbon-nitrogen (but not peptide) bonds, in cyclic amidines; is a deaminase activity
Aspect: molecular function
Evidence codes: IBA biological aspect of ancestor; IDA direct assay; IEA electronic annotation; IMP mutant phenotype

Genes annotated directly (1):
- cdd (cytidine/deoxycytidine deaminase): enables, IDA PMID:2651432; IMP PMID:4360102; IDA PMID:4944311; IEA; 1 more
